Regulator: TLX1 (T cell leukemia homeobox 1)
Organism: Homo sapiens
Source: RegNetwork

Targets (10):
PPP2CA PPP1CB NR4A3 MYC ALDH1A1 FHL1 MEIS1 NFIC TLX1 PKNOX1
